# vandetanib

Organism: Homo sapiens
Source: Harmonizome dataset GeneRIF Biological Term Annotations
Set type: biological term
Association: gene-biological term associations from literature-supported statements describing functions of genes
Measurement: association by literature curation

A quinazoline that is 7-[(1-methylpiperidin-4-yl)methoxy]quinazoline bearing additional methoxy and 4-bromo-2-fluorophenylamino substituents at positions 6 and 4 respectively. Used for the treatment of symptomatic or progressive medullary thyroid cancer in patients with unresectable locally advanced or metastatic disease. (Chemical Entities of Biological Interest Ontology, CHEBI_49960)

Genes (8):
PTEN, KDR, MMP14, EGFR, CXCR4, ABCB1, VEGFA, EGF
